Organism: Homo sapiens
Source: Harmonizome dataset HMDB Metabolites of Enzymes
Set type: metabolite
Association: protein-metabolite associations by manual literature curation
Measurement: association by literature curation

Genes (34):
- MOGAT1 (monoacylglycerol O-acyltransferase 1)
- APOA5 (apolipoprotein A5)
- LIPC (lipase C, hepatic type)
- DGAT1 (diacylglycerol O-acyltransferase 1)
- MGLL (monoglyceride lipase)
- PNLIPRP1 (pancreatic lipase related protein 1)
- CPT1A (carnitine palmitoyltransferase 1A)
- CES1 (carboxylesterase 1)
- APOB (apolipoprotein B)
- PNLIP (pancreatic lipase)
- CPT1B (carnitine palmitoyltransferase 1B)
- P4HB (prolyl 4-hydroxylase subunit beta)
- CPT2 (carnitine palmitoyltransferase 2)
- APOC3 (apolipoprotein C3)
- CETP (cholesteryl ester transfer protein)
- MTTP (microsomal triglyceride transfer protein)
- PLB1 (phospholipase B1)
- APOE (apolipoprotein E)
- APOA4 (apolipoprotein A4)
- LIPG (lipase G, endothelial type)
- LIPA (lipase A, lysosomal acid type)
- SLC27A1 (solute carrier family 27 member 1)
- LIPE (lipase E, hormone sensitive type)
- CEL (carboxyl ester lipase)
- APOA1 (apolipoprotein A1)
- PNLIPRP2 (pancreatic lipase related protein 2 (gene/pseudogene))
- LIPF (lipase F, gastric type)
- CD36 (CD36 molecule (CD36 blood group))
- LPL (lipoprotein lipase)
- DGAT2 (diacylglycerol O-acyltransferase 2)
- PNPLA4 (patatin like domain 4, phospholipase and triacylglycerol lipase)
- PNPLA3 (patatin like domain 3, 1-acylglycerol-3-phosphate O-acyltransferase)
- MOGAT2 (monoacylglycerol O-acyltransferase 2)
- MOGAT3 (monoacylglycerol O-acyltransferase 3)

Gene set: TG(18:0/18:1(11Z)/20:1(11Z))
Link: http://www.hmdb.ca/metabolites/HMDB44919
